GO term: negative regulation of heterochromatin formation
Species: Arabidopsis thaliana
Database: Gene Ontology annotations
Description: Any process that stops, prevents, or reduces the frequency, rate or extent of heterochromatin formation.
Identifier: GO:0031452
Synonyms: chromatin decompaction; chromatin decondensation; down regulation of heterochromatin formation; down-regulation of heterochromatin formation; downregulation of heterochromatin formation; negative regulation of heterochromatin assembly
Parent terms: is a positive regulation of gene expression; is a regulation of heterochromatin formation; is a negative regulation of heterochromatin organization
Regulates: negatively regulates heterochromatin formation
Child terms with annotated genes: negative regulation of regulatory ncRNA-mediated heterochromatin formation (1); negative regulation of DNA methylation-dependent heterochromatin formation (1)
Aspect: biological process
Evidence codes: IBA biological aspect of ancestor; IMP mutant phenotype

Genes annotated directly (3):
- AT5G10010 (myosin-H heavy protein): involved in, IMP PMID:23408827; IMP PMID:25329561
- EDM2 (ENHANCED DOWNY MILDEW 2): involved in, IMP PMID:24248388; IBA
- ELP1 (EDM2-like protein1): involved in, IBA

Further genes annotated to more specific terms (2):
- AT3G15140 (Polynucleotidyl transferase, ribonuclease H-like superfamily protein)
- AT1G09060 (JmjC domain protein JMJ24)
